# RBM25 (RNA binding motif protein 25)

Organism: Homo sapiens
Source: TransmiR v3, ChIP-seq

Level 1: binding at a predicted promoter (402):
hsa-mir-550a-2 hsa-mir-483 hsa-mir-607 hsa-mir-449c hsa-mir-4638 hsa-mir-1248 hsa-mir-192 hsa-mir-3145 hsa-mir-1302-5 hsa-mir-4257 hsa-mir-1471 hsa-mir-338 hsa-mir-6165 hsa-mir-3184 hsa-mir-6872 hsa-mir-4329 hsa-mir-4486 hsa-mir-10394 hsa-mir-3605 hsa-mir-3913-2 hsa-mir-3661 hsa-mir-6775 hsa-mir-6751 hsa-mir-4734 hsa-mir-197
hsa-mir-6789 hsa-mir-4667 hsa-mir-339 hsa-mir-1229 hsa-mir-29c hsa-mir-21 hsa-mir-5684 hsa-mir-8065 hsa-mir-5189 hsa-mir-7845 hsa-mir-26a-1 hsa-mir-639 hsa-mir-16-1 hsa-mir-6132 hsa-mir-4785 hsa-mir-6724-4 hsa-mir-3180-2 hsa-mir-6715a hsa-mir-6771 hsa-mir-4323 hsa-mir-449b hsa-mir-29b-2 hsa-mir-12124 hsa-mir-6081 hsa-mir-5787
hsa-mir-3975 hsa-mir-12114 hsa-mir-8076 hsa-mir-1199 hsa-mir-4499 hsa-mir-6773 hsa-mir-28 hsa-mir-3921 hsa-mir-9902-1 hsa-mir-1302-2 hsa-mir-1909 hsa-mir-4632 hsa-mir-549a hsa-mir-1302-9 hsa-mir-497 hsa-mir-6772 hsa-mir-4429 hsa-mir-885 hsa-mir-10399 hsa-mir-657 hsa-mir-6510 hsa-mir-3178 hsa-mir-1234 hsa-mir-1250 hsa-mir-663a
hsa-mir-6788 hsa-mir-6719 hsa-mir-6863 hsa-mir-6502 hsa-mir-1227 hsa-mir-4758 hsa-mir-6077 hsa-mir-4634 hsa-mir-4640 hsa-mir-4527 hsa-mir-1268b hsa-mir-10397 hsa-mir-6730 hsa-mir-651 hsa-mir-642b hsa-mir-4513 hsa-mir-4728 hsa-mir-8075 hsa-mir-10392 hsa-mir-3908 hsa-mir-335 hsa-mir-4697 hsa-mir-4999 hsa-mir-9986 hsa-mir-4522
hsa-mir-10393 hsa-mir-4681 hsa-mir-6805 hsa-mir-4633 hsa-mir-5698 hsa-mir-548d-2 hsa-mir-3668 hsa-mir-3194 hsa-mir-6755 hsa-mir-10401 hsa-mir-5693 hsa-mir-3938 hsa-mir-548h-1 hsa-mir-10395 hsa-mir-4660 hsa-mir-6744 hsa-mir-4692 hsa-mir-10523 hsa-mir-7973-2 hsa-mir-5188 hsa-mir-126 hsa-mir-4762 hsa-mir-4496 hsa-mir-181d hsa-mir-5703
hsa-mir-3691 hsa-mir-3610 hsa-mir-3681 hsa-mir-6731 hsa-mir-770 hsa-mir-592 hsa-mir-3925 hsa-mir-7850 hsa-mir-3928 hsa-mir-1179 hsa-mir-3646 hsa-mir-3613 hsa-mir-196a-1 hsa-mir-107 hsa-mir-10398 hsa-mir-1976 hsa-mir-10a hsa-mir-4754 hsa-mir-1302-10 hsa-mir-5093 hsa-mir-7846 hsa-mir-7161 hsa-mir-6736 hsa-mir-4252 hsa-mir-7159
hsa-mir-6724-3 hsa-mir-6511a-2 hsa-mir-7-2 hsa-mir-6835 hsa-mir-1301 hsa-mir-7152 hsa-mir-5194 hsa-mir-4310 hsa-mir-4298 hsa-mir-5002 hsa-mir-3680-2 hsa-mir-9-1 hsa-mir-9851 hsa-mir-6071 hsa-mir-3913-1 hsa-mir-4641 hsa-mir-3648-1 hsa-mir-4420 hsa-mir-6858 hsa-mir-3616 hsa-mir-6765 hsa-mir-6076 hsa-mir-365a hsa-mir-12130 hsa-mir-4425
hsa-mir-4442 hsa-mir-7974 hsa-mir-4780 hsa-mir-938 hsa-mir-4672 hsa-mir-3180-4 hsa-mir-3143 hsa-mir-6089-1 hsa-mir-6881 hsa-mir-4497 hsa-mir-4285 hsa-mir-3148 hsa-mir-3190 hsa-mir-1238 hsa-mir-6871 hsa-mir-3155a hsa-mir-3157 hsa-mir-4256 hsa-mir-582 hsa-mir-551a hsa-mir-760 hsa-mir-3688-2 hsa-mir-653 hsa-mir-6859-2 hsa-mir-3180-3
hsa-mir-27b hsa-mir-193b hsa-mir-10396a hsa-mir-4253 hsa-mir-129-2 hsa-mir-6842 hsa-mir-5004 hsa-mir-3529 hsa-mir-1184-1 hsa-mir-7112 hsa-mir-12119 hsa-mir-3622a hsa-mir-4797 hsa-mir-6810 hsa-mir-6073 hsa-mir-1182 hsa-mir-4322 hsa-mir-9903 hsa-mir-196b hsa-mir-4311 hsa-mir-4254 hsa-mir-208b hsa-mir-606 hsa-mir-642a hsa-mir-504
hsa-mir-4294 hsa-mir-4471 hsa-mir-4309 hsa-mir-7847 hsa-mir-4716 hsa-mir-4324 hsa-mir-326 hsa-mir-4767 hsa-mir-455 hsa-mir-1-1 hsa-mir-5695 hsa-mir-3686 hsa-mir-671 hsa-mir-24-2 hsa-mir-608 hsa-mir-6815 hsa-mir-23b hsa-mir-626 hsa-mir-548h-5 hsa-mir-10400 hsa-mir-3960 hsa-mir-6770-2 hsa-mir-6769b hsa-mir-6784 hsa-mir-4737
hsa-mir-3935 hsa-mir-3139 hsa-mir-15a hsa-mir-10396b hsa-mir-4687 hsa-mir-449a hsa-mir-195 hsa-mir-4662a hsa-mir-3135a hsa-mir-451b hsa-mir-7973-1 hsa-mir-4489 hsa-mir-6830 hsa-mir-4710 hsa-mir-564 hsa-mir-4731 hsa-mir-6080 hsa-mir-551b hsa-mir-3927 hsa-mir-24-1 hsa-mir-4418 hsa-mir-4750 hsa-mir-133a-2 hsa-mir-6760 hsa-mir-6088
hsa-mir-1231 hsa-mir-4740 hsa-mir-4696 hsa-mir-5692c-2 hsa-mir-6511a-4 hsa-mir-3134 hsa-mir-3678 hsa-mir-1538 hsa-mir-4478 hsa-mir-617 hsa-mir-3183 hsa-mir-5191 hsa-mir-618 hsa-mir-659 hsa-mir-3648-2 hsa-mir-4530 hsa-mir-11401 hsa-mir-1470 hsa-mir-6722 hsa-mir-5589 hsa-mir-1237 hsa-mir-9899 hsa-mir-1305 hsa-mir-6724-1 hsa-mir-4678
hsa-mir-1271 hsa-mir-4443 hsa-mir-3200 hsa-mir-132 hsa-mir-4783 hsa-mir-661 hsa-mir-604 hsa-mir-6738 hsa-mir-3202-1 hsa-mir-548h-2 hsa-mir-548ax hsa-mir-8085 hsa-mir-6529 hsa-mir-187 hsa-mir-6800 hsa-mir-1843 hsa-mir-152 hsa-mir-3180-1 hsa-mir-4683 hsa-mir-378a hsa-mir-194-2 hsa-mir-765 hsa-mir-340 hsa-mir-5584 hsa-mir-6083
hsa-mir-1288 hsa-mir-4669 hsa-mir-4746 hsa-mir-4802 hsa-mir-4751 hsa-mir-4736 hsa-mir-151a hsa-mir-3085 hsa-mir-621 hsa-mir-199a-1 hsa-mir-5571 hsa-mir-1225 hsa-mir-4267 hsa-mir-3196 hsa-mir-219a-1 hsa-mir-9902-2 hsa-mir-4520-2 hsa-mir-2861 hsa-mir-4761 hsa-mir-5696 hsa-mir-6796 hsa-mir-3150b hsa-mir-670 hsa-mir-6754 hsa-mir-12122
hsa-mir-4726 hsa-mir-8072 hsa-mir-10525 hsa-mir-563 hsa-mir-3688-1 hsa-mir-486-1 hsa-mir-27a hsa-mir-5708 hsa-mir-130a hsa-mir-378i hsa-mir-1302-3 hsa-mir-6813 hsa-mir-129-1 hsa-mir-548au hsa-mir-6753 hsa-mir-4487 hsa-mir-12127 hsa-mir-568 hsa-mir-6823 hsa-mir-3929 hsa-mir-4793 hsa-mir-3907 hsa-mir-4508 hsa-mir-4514 hsa-mir-548s
hsa-mir-12128 hsa-mir-6513 hsa-mir-4492 hsa-mir-6505 hsa-mir-4647 hsa-mir-1233-2 hsa-mir-139 hsa-mir-23a hsa-mir-9-3 hsa-mir-371b hsa-mir-3180-5 hsa-mir-548v hsa-mir-6724-2 hsa-mir-489 hsa-mir-4749 hsa-mir-9718 hsa-mir-9898 hsa-mir-146b hsa-mir-548o hsa-mir-4498 hsa-mir-212 hsa-mir-181c hsa-mir-6787 hsa-mir-3188 hsa-mir-9-2
hsa-mir-4520-1 hsa-mir-12129

Level 2: binding at a promoter supported by high-throughput data (537):
hsa-mir-1469, hsa-mir-658, hsa-mir-4458, hsa-mir-4506, hsa-mir-1226, hsa-mir-3136, hsa-mir-185, hsa-mir-548j, hsa-mir-5697, hsa-mir-4724, hsa-mir-6783, hsa-mir-320b-2, hsa-mir-4308, hsa-mir-183, hsa-mir-548o-2, hsa-mir-6764, hsa-mir-548e, hsa-mir-6728, hsa-mir-106b, hsa-mir-1908, hsa-mir-941-1, hsa-mir-6739, hsa-mir-550a-1, hsa-mir-4775, hsa-mir-6778,
hsa-mir-491, hsa-mir-941-4, hsa-mir-941-5, hsa-mir-940, hsa-mir-629, hsa-mir-6780b, hsa-mir-6809, hsa-mir-7976, hsa-mir-4648, hsa-mir-1296, hsa-mir-4315-1, hsa-mir-4485, hsa-mir-362, hsa-mir-532, hsa-mir-7703, hsa-mir-555, hsa-mir-941-3, hsa-mir-1244-1, hsa-mir-103a-1, hsa-mir-3189, hsa-mir-6865, hsa-mir-4646, hsa-mir-6852, hsa-mir-4744, hsa-mir-8077,
hsa-mir-7851, hsa-mir-4753, hsa-mir-146a, hsa-mir-6843, hsa-mir-345, hsa-mir-4459, hsa-mir-6816, hsa-mir-6786, hsa-mir-6828, hsa-mir-3177, hsa-mir-3150a, hsa-mir-3121, hsa-mir-6856, hsa-mir-4444-1, hsa-mir-3162, hsa-mir-4504, hsa-mir-554, hsa-mir-1285-1, hsa-mir-6734, hsa-mir-6799, hsa-mir-6893, hsa-mir-3193, hsa-mir-182, hsa-mir-581, hsa-mir-4474,
hsa-mir-3662, hsa-mir-6774, hsa-mir-1254-1, hsa-mir-6801, hsa-mir-548bb, hsa-mir-6746, hsa-mir-583, hsa-mir-7106, hsa-mir-562, hsa-mir-4771-2, hsa-mir-1276, hsa-mir-95, hsa-mir-378e, hsa-mir-7114, hsa-mir-32, hsa-mir-4663, hsa-mir-3179-4, hsa-mir-766, hsa-mir-33b, hsa-mir-1181, hsa-mir-6864, hsa-mir-6770-3, hsa-mir-6806, hsa-let-7f-1, hsa-mir-6827,
hsa-mir-6862-2, hsa-mir-4467, hsa-mir-17, hsa-mir-30b, hsa-mir-6824, hsa-mir-548f-3, hsa-mir-148b, hsa-mir-5590, hsa-mir-4306, hsa-mir-637, hsa-mir-3130-2, hsa-mir-6855, hsa-mir-6511a-1, hsa-mir-7706, hsa-mir-6869, hsa-mir-6840, hsa-mir-6861, hsa-mir-3942, hsa-mir-26a-2, hsa-mir-4709, hsa-mir-3652, hsa-mir-6762, hsa-mir-193a, hsa-mir-6882, hsa-mir-3620,
hsa-mir-3939, hsa-mir-6506, hsa-mir-4691, hsa-mir-6501, hsa-mir-1293, hsa-mir-298, hsa-mir-4676, hsa-mir-609, hsa-mir-128-1, hsa-mir-640, hsa-mir-877, hsa-mir-30c-1, hsa-mir-4804, hsa-mir-4653, hsa-mir-4434, hsa-mir-4482, hsa-mir-1183, hsa-mir-613, hsa-mir-4741, hsa-mir-3655, hsa-mir-3173, hsa-mir-1236, hsa-mir-3142, hsa-mir-301a, hsa-mir-3153,
hsa-mir-625, hsa-mir-2278, hsa-mir-1294, hsa-mir-4666a, hsa-mir-423, hsa-mir-320a, hsa-mir-6879, hsa-mir-941-2, hsa-mir-4677, hsa-mir-33a, hsa-mir-3615, hsa-mir-3127, hsa-mir-6859-1, hsa-mir-16-2, hsa-mir-623, hsa-mir-1178, hsa-mir-6748, hsa-mir-5706, hsa-mir-3125, hsa-mir-8066, hsa-mir-3181, hsa-mir-6838, hsa-mir-1266, hsa-mir-4755, hsa-mir-296,
hsa-mir-6853, hsa-mir-591, hsa-mir-7704, hsa-mir-25, hsa-mir-4706, hsa-mir-4449, hsa-mir-4747, hsa-mir-1913, hsa-mir-375, hsa-mir-4779, hsa-mir-3064, hsa-mir-3916, hsa-mir-147b, hsa-mir-1290, hsa-mir-1287, hsa-mir-6802, hsa-mir-6878, hsa-mir-3684, hsa-mir-3675, hsa-mir-6836, hsa-mir-4512, hsa-mir-4723, hsa-mir-2909, hsa-mir-922, hsa-mir-6124,
hsa-mir-8064, hsa-mir-188, hsa-mir-22, hsa-mir-4707, hsa-mir-4517, hsa-mir-3618, hsa-mir-4695, hsa-mir-20a, hsa-mir-4774, hsa-mir-664b, hsa-mir-4651, hsa-mir-4525, hsa-mir-3144, hsa-mir-6821, hsa-mir-4422, hsa-mir-4453, hsa-mir-638, hsa-mir-4769, hsa-mir-7109, hsa-mir-616, hsa-mir-676, hsa-mir-4784, hsa-mir-6514, hsa-mir-7113, hsa-mir-3944,
hsa-mir-30d, hsa-mir-4764, hsa-mir-5010, hsa-mir-6888, hsa-mir-4451, hsa-mir-6727, hsa-mir-4452, hsa-mir-6874, hsa-mir-588, hsa-mir-378d-2, hsa-mir-6742, hsa-mir-3140, hsa-mir-3912, hsa-mir-3909, hsa-mir-660, hsa-mir-324, hsa-mir-5088, hsa-mir-4680, hsa-mir-4438, hsa-mir-4659a, hsa-mir-30c-2, hsa-mir-30a, hsa-mir-4519, hsa-mir-6793, hsa-mir-942,
hsa-mir-4777, hsa-mir-636, hsa-mir-6515, hsa-mir-548l, hsa-mir-4312, hsa-mir-3191, hsa-mir-15b, hsa-mir-30e, hsa-mir-6854, hsa-mir-500b, hsa-mir-4786, hsa-mir-1537, hsa-mir-4515, hsa-mir-5090, hsa-mir-584, hsa-mir-3692, hsa-mir-6831, hsa-mir-4523, hsa-mir-6839, hsa-mir-6766, hsa-mir-4657, hsa-mir-6812, hsa-mir-3677, hsa-mir-3651, hsa-mir-3667,
hsa-mir-191, hsa-mir-6079, hsa-mir-3192, hsa-mir-641, hsa-mir-548ac, hsa-mir-6807, hsa-mir-1307, hsa-mir-5047, hsa-mir-1277, hsa-mir-6125, hsa-mir-6873, hsa-mir-18a, hsa-mir-4756, hsa-mir-3160-1, hsa-mir-6837, hsa-mir-6846, hsa-mir-4720, hsa-mir-210, hsa-mir-6767, hsa-mir-3614, hsa-mir-6883, hsa-mir-4729, hsa-mir-3164, hsa-mir-3940, hsa-mir-1278,
hsa-mir-7108, hsa-mir-96, hsa-mir-5000, hsa-mir-6849, hsa-mir-6847, hsa-mir-548at, hsa-mir-4440, hsa-mir-3128, hsa-let-7f-2, hsa-mir-3654, hsa-mir-3122, hsa-mir-301b, hsa-mir-6737, hsa-mir-6735, hsa-mir-548ar, hsa-mir-2355, hsa-mir-6891, hsa-mir-1180, hsa-mir-5690, hsa-mir-1825, hsa-mir-125a, hsa-mir-6822, hsa-mir-6781, hsa-mir-19a, hsa-mir-3179-1,
hsa-mir-6844, hsa-mir-7111, hsa-let-7d, hsa-mir-3132, hsa-mir-5688, hsa-mir-6084, hsa-mir-4423, hsa-mir-4748, hsa-mir-6817, hsa-mir-548b, hsa-mir-6747, hsa-mir-330, hsa-mir-6752, hsa-mir-761, hsa-mir-499a, hsa-mir-3198-2, hsa-mir-939, hsa-mir-5094, hsa-mir-5682, hsa-mir-6759, hsa-mir-6833, hsa-mir-7110, hsa-mir-2110, hsa-let-7i, hsa-mir-6866,
hsa-mir-6761, hsa-mir-3679, hsa-mir-578, hsa-mir-943, hsa-mir-3115, hsa-mir-6758, hsa-mir-6750, hsa-mir-3936, hsa-mir-744, hsa-mir-4800, hsa-mir-3658, hsa-mir-3133, hsa-mir-148a, hsa-mir-6749, hsa-mir-378j, hsa-mir-4738, hsa-mir-6745, hsa-mir-580, hsa-mir-149, hsa-mir-5009, hsa-mir-6832, hsa-mir-1302-11, hsa-mir-6777, hsa-mir-558, hsa-mir-3158-1,
hsa-mir-4639, hsa-mir-576, hsa-mir-593, hsa-mir-4518, hsa-mir-1292, hsa-mir-6516, hsa-mir-3165, hsa-mir-544b, hsa-mir-586, hsa-mir-6884, hsa-mir-5001, hsa-mir-6508, hsa-mir-1304, hsa-mir-5585, hsa-mir-130b, hsa-mir-3611, hsa-mir-5588, hsa-mir-620, hsa-mir-1281, hsa-mir-6741, hsa-let-7a-1, hsa-mir-6890, hsa-mir-2467, hsa-mir-6729, hsa-mir-19b-1,
hsa-mir-6868, hsa-mir-4263, hsa-mir-4473, hsa-mir-548k, hsa-mir-7-1, hsa-mir-425, hsa-mir-6798, hsa-mir-5687, hsa-mir-6819, hsa-mir-6512, hsa-mir-762, hsa-mir-1291, hsa-mir-4479, hsa-mir-4727, hsa-mir-548aw, hsa-mir-4503, hsa-mir-3659, hsa-mir-597, hsa-mir-628, hsa-mir-6825, hsa-mir-6070, hsa-mir-643, hsa-mir-664a, hsa-mir-4315-2, hsa-mir-1253,
hsa-mir-6785, hsa-mir-501, hsa-mir-548aa-2, hsa-mir-6862-1, hsa-mir-1303, hsa-mir-6791, hsa-mir-101-2, hsa-mir-6511b-1, hsa-mir-6770-1, hsa-mir-6870, hsa-mir-769, hsa-mir-4722, hsa-mir-6133, hsa-mir-648, hsa-mir-4796, hsa-mir-7705, hsa-mir-3199-2, hsa-mir-1343, hsa-mir-99b, hsa-mir-26b, hsa-mir-500a, hsa-mir-589, hsa-mir-6726, hsa-mir-4441, hsa-mir-98,
hsa-mir-4535, hsa-mir-6504, hsa-mir-2116, hsa-mir-4781, hsa-mir-6859-3, hsa-mir-6797, hsa-mir-103a-2, hsa-mir-6743, hsa-mir-548a-3, hsa-mir-92a-1, hsa-mir-4644, hsa-mir-1322, hsa-mir-4730, hsa-mir-3917, hsa-mir-6857, hsa-mir-5091, hsa-mir-2277, hsa-mir-7107, hsa-mir-454, hsa-mir-3146, hsa-mir-635, hsa-mir-6776, hsa-mir-4782, hsa-mir-320e, hsa-mir-4511,
hsa-mir-5582, hsa-mir-6848, hsa-mir-4745, hsa-mir-6721, hsa-mir-4326, hsa-mir-600, hsa-mir-93, hsa-mir-4765, hsa-mir-6851, hsa-mir-1289-1, hsa-mir-6886, hsa-mir-5089, hsa-mir-4685, hsa-let-7e, hsa-mir-365b, hsa-mir-4500, hsa-mir-632, hsa-mir-6717, hsa-mir-4258, hsa-mir-4721, hsa-mir-1914, hsa-mir-3137, hsa-mir-3163, hsa-mir-6804, hsa-mir-484,
hsa-mir-8086, hsa-mir-4470, hsa-mir-567, hsa-mir-6768, hsa-mir-647, hsa-mir-4642, hsa-mir-1255a, hsa-mir-4803, hsa-mir-6877, hsa-mir-6511b-2, hsa-mir-1302-4, hsa-mir-3680-1, hsa-mir-5006, hsa-mir-92b, hsa-mir-4766, hsa-mir-630, hsa-mir-1306, hsa-mir-6803, hsa-mir-6834, hsa-mir-933, hsa-mir-4424, hsa-mir-1273d, hsa-mir-550a-3, hsa-mir-7854, hsa-mir-4725,
hsa-mir-1255b-2, hsa-mir-4295, hsa-mir-5187, hsa-mir-8055, hsa-mir-1539, hsa-mir-4655, hsa-mir-502, hsa-mir-4448, hsa-mir-624, hsa-mir-6889, hsa-mir-548d-1, hsa-mir-4690
